# ZNF343 (zinc finger protein 343)

Organism: Homo sapiens
Source: ChEA3 tissue library, ovary
Content: genes co-expressed with the factor in samples of this tissue

Co-expressed genes (300):
KIF27, HNRNPCL1, LRRC9, DHX40P1, VWC2L, TBC1D19, KIF16B, RBM45, SLC66A1LP, RP11-213G2.1, METTL21EP, GTF2IP5, KIAA0753, CAVIN4, PPM1E, VPS8, LRRC37A11P, ANKRD18CP, HEATR5B, RP11-213G2.3, ZBBX, PRDM9, TXNDC8, RRN3P2, CFAP61,
USP45, SPATA31C2, CEP290, RP11-51L5.5, RP11-104C4.6, TXNRD3, ZNF852, ODAD2, CSPP1, PSG8, BMS1P1, HTR7, MROH8, CRISP2, UBE2Q2P6, UGT2B27P, DYNC2H1, CNTN3, TEX11, CEP162, ZNF658B, OR1C1, PARG, STXBP5L, CHEK2P2,
CCDC73, ARL13A, NLRP4, RP11-341D18.2, CTAGE6, FCRL4, GOLGA6L4, SATB2, CEP83, KBTBD8, ODAD2P1, NPIPB8, PTPRO, GUCY1B2, OR11H13P, OR56A4, NOL8, RP11-460N11.2, PXDNL, CLEC2A, SYCP2L, CATSPERE, TRPA1, TTC23L, OMG,
NME8, C1orf94, ULK4P2, AC108868.3, DNAI3, HNRNPKP2, MALRD1, NBPF12, KLRF2, SPAG17, TAF1, NF1P7, RP11-166N6.1, WASHC2C, SLC9A9, RP11-585F1.6, RECK, RP11-632K20.2, NMUR2, RP11-495P10.10, ZNF285, MYO1H, BMS1P3, TRIM51JP, RPL9P18,
AC004980.8, OFD1P17, ITGB1BP2, DZIP3, ZNF734P, SPATA31C1, ZNF658, MROH3P, OR13G1, SMG1P1, CEP120, SPDYE4, OR2L13, NPIPB9, RP11-79C23.1, OR51M1, AC109829.1, WDR49, SPAG11A, BMS1P8, ZNF705EP, CCDC39, CNTNAP3P2, POTEE, ZNF840P,
RP11-114H24.2, PPFIA2, CLEC4F, TEC, INTS4P1, ZFHX4, ZNF705A, ANKRD30BP2, SSX11P, TOX4P1, CTC-471J1.10, ZNF733P, FRG2EP, TMPRSS11A, CMA1, AC112229.1, KCNJ1, RP11-561N12.2, CCDC144BP, INTS4P2, PRAMEF20, OR11H12, TRIM49C, ZNF285CP, ANKAR,
RP11-578F21.6, CH17-262O2.2, CH17-260O16.1, LINC03052, SMR3B, RP11-119D9.4, IL9, CFAP141, TENT5D, CTD-2299I21.1, OR6C74, NF1P10, RP11-439M15.1, DEFB116, HFM1, OR4N3P, OR5K2, DEFB119, OR2T27, OR56B4, RP11-216M21.8, OR56B1, UBE2Q2P1, TRGJ1, TRGJ2,
SPO11, CIMIP6, IMPG1, OR4K2, OR14I1, MEPE, RP11-51L5.4, DEFB108B, LYG2, SPDYE15, OR2L2, TRIM43B, BMS1P2, RP11-56P9.11, ACCSL, NBPF17P, CR1L, OR7E145P, KIR2DL2, CXorf51B, PRAMEF22, CPO, LRRC53, BPIFC, OR1L1,
SEMG2, BTG4, KIR2DS3, AC009237.10, ATP11C, ENAM, LIPM, OR2M4, BMS1P11, DNASE2B, OR2T1, DEFB107A, DEFB104A, CHEK2P5, OR51F2, LRRC37A3, OR2M2, DNAH3, RP11-527L4.9, ZNF705CP, DEFB104B, ANKRD18A, TRIM49B, PRAMEF31P, CCDC175,
OR2L3, MUC12, RGPD6, CTD-3187F8.12, GRXCR2, SPINK14, DEFB108E, OR6N2, CH17-132F21.4, OR6K2, OR4K15, OR56B2, RPL23AP45, RP11-163O19.16, TAAR1, TRIM51CP, OR6Y1, ANKRD36, OR5AR1, SLC26A5, OR1D5, GOLGA8DP, SMG1P2, OR6C75, ERVV-1,
OOSP1, OR51H1, TCP11X3P, OR52B1P, KIR3DL2, CNTNAP5, TPTE2P1, AC006548.19, OR5H3P, TRIM64C, WEE2, VIRMA, DGAT2L6, OR2T34, RP11-403I13.4, ZNG1E, HNRNPCL3, NPIPB15, TCP11X2, AP000445.2, PRAMEF33, TRIM77BP, DEFB110, MGAT4D, KIR2DP1,
RP11-368J21.3, KRTAP21-1, OR4B1, TCP11X1, ANKRD30BP1, OR4M2, PRAMEF15, ENTHD1, ANKRD12, ZNF705B, OR2L5, CTD-2132H18.5, OR2W1, OR10J2P, ZNF847P, NPIPB1P, OR4K11P, LRRC72, RP11-345J4.1, RFX6, SMR3A, NXF5, IL36B, KIR3DP1, PRAMEF6
